# utilization of nitrogen source: absent (proline)

Organism: Candida albicans SC5314
Source: Candida Genome Database phenotype annotations

Genes whose perturbation gives this phenotype (1):
- GDH2 (glutamate dehydrogenase (NAD(+))): null, homozygous diploid, classical genetics PMID:30992998

Parent terms: is a utilization of nitrogen source: absent
